BIOCARTA_NKCELLS_PATHWAY
Mus musculus, MSigDB 2026.2.Mm, BioCarta pathways

Ras-Independent pathway in NK cell-mediated cytotoxicity. NK (natural killer) cells are lymphocytes distinct from B and T cells that induce perforin-mediated lysis of tumor cells and virus-infected cells. NK cell-mediated cytotoxicity is activated by glycoproteins on the cell surface (activating receptors) and inhibited by MHC-1 with self-peptide bound. The MHC-1 inhibitory signal through Ig-family or lectin receptors prevents NK cells from killing normal cells. Abnormal MHC-1 expression in infected or tumor cells results in the release of perforin, the lysis of the abnormal cell and the release of cytokines that stimulate the immune response. MAP kinase inhibitors but not ras inhibitors are able to block NK cell cytotoxicity, indicating that the pathway can function by a ras-independent manner that involves the MAP kinase pathway. This pathway includes phosphoinositide-3-kinase (PI3K) as a key component, followed by Rac1 and the exchange factor Vav. The tyrosine kinase SYK and LAT may provide an additional pathway for activation of MAP kinases leading to NK cell activation, and also Pyk-2 activation by integrins. The protein tyrosine phosphatase SHP-1 appears to mediate the cytotoxicity inhibitory signal that blocks lysis of normal cells. The balance of these positive and negative signaling pathways regulates the role of NK cells in the immune response.

Members (19):
B2m, H2-K1, H2-K2, Il18, Itgb1, Klrc1, Klrc2, Klrc3, Klrd1, Lat, Map2k1, Mapk3, Pak1, Pik3ca, Pik3r1, Ptk2b, Ptpn6, Syk, Vav1
